# negative regulation of sodium-dependent phosphate transport (GO:2000119)

Organism: Homo sapiens
Source: miEAA, GO Annotations indirect mature

microRNAs (4):
- hsa-miR-103a-3p
- hsa-miR-26b-5p
- hsa-miR-203a-5p
- hsa-miR-942-5p
